Organism: Homo sapiens
Source: Enrichr library Jensen TISSUES
Set type: genes or proteins expressed in a tissue or cell type
Resource: http://tissues.jensenlab.org/

Genes (16):
PRICKLE4, MIR543, CRYZL1, FAM32A, CCDC54, RPL22L1, PCDHGC3, PCDHB3, SSH3, PCDHGC5, MIR572, ESS2, PCDHB17P, TMEM88, PPP2R2C, MIR429

Set: Oc_cell
